Curated Gene Ontology annotations of one organism
Evidence codes: IDA direct assay; IPI physical interaction; ISS sequence or structural similarity

cytoplasm (cellular component, GO:0005737)
- MDH (Malate dehydrogenase, cytoplasmic): located in, IDA PMID:19277715

endoplasmic reticulum membrane (cellular component, GO:0005789)
- TsSte24p (CAAX prenyl protease 1 homolog): located in, ISS

ATP hydrolysis activity (molecular function, GO:0016887)
- ACT1 (Actin): enables, ISS

L-malate dehydrogenase (NAD+) activity (molecular function, GO:0030060)
- MDH: enables, IDA PMID:21439955; enables, IDA PMID:19277715

NAD binding (molecular function, GO:0051287)
- MDH: enables, ISS

identical protein binding (molecular function, GO:0042802)
- CuZnSOD (Superoxide dismutase [Cu-Zn]): enables, IPI with UniProtKB:Q8WRF5 PMID:21767346

metalloendopeptidase activity (molecular function, GO:0004222)
- TsSte24p: enables, IDA PMID:16750535

protein homodimerization activity (molecular function, GO:0042803)
- MDH: enables, IDA PMID:19277715

malate metabolic process (biological process, GO:0006108)
- MDH: involved in, IDA PMID:21439955; involved in, IDA PMID:19277715

proteolysis (biological process, GO:0006508)
- TsSte24p: involved in, IDA PMID:16750535

Organism: Taenia solium
